ZNF225 (zinc finger protein 225)
Homo sapiens, ChEA3 tissue library, cervix

Content: genes co-expressed with the factor in samples of this tissue

Co-expressed genes (300):
ACBD7 ZNF620 PINLYP LRRC34 C2orf81 CFHR1 GPR155 CCDC90B RPL3P12 CDH17 NCF4 IL1R2 IPCEF1 AC110926.4 CFAP221 RNF222 OLA1P3 USP4 SIGLEC14 CD28 ZNF713 MLANA ACP7 BTBD19 TM2D3
CACNG8 CD300A ITK MIOX GZMA C1orf167 RILPL2 POU5F2 RP11-492D6.3 WDR31 RPL17P41 CWC25 RESF1 USHBP1 KCNMB3 ALOX5AP CNPY1 AC016712.1 CEP76 TMEM192 ITM2A ATP1B4 SLC19A4P ELOCP33 VTI1A
HYPK DNAAF1 RP11-687F6.4 MYT1L GHR IL18RAP GNLY CA6 MAN1C1 C2orf80 ISLR2 MYO15A CAPS TTPA USP8 ARHGAP15 OR7E94P AP4S1 ICOS LCTL ZNF273 SULT1C4 UNC13C MEFV ZNF396
RP13-93L13.2 ZNF774 ZNF880 ZNF426 ZKSCAN3 ZNF665 GLB1L3 NSRP1 HMGB1P8 CIROZ SVOP TRAT1 IL17A ASAH1 CFAP68 RP11-925D8.3 ST8SIA4 ATG12 BAZ2B TRNAU1AP FCGR3B ADGRE2 ALPK1 LCP2 RPL10P5
LIN28A CCR1 FBXL20 MAB21L3 SPATA6L OR13I1P MGC2752 MTND4P30 C1QTNF2 TTC7B CXCR2P1 BIN2 P2RX5-TAX1BP3 CD3D CD14 TRIM13 INO80C RP4-597J3.1 B3GNT4 NAMPTP1 SPIB ZNF788P RP11-153I24.5 CORIN RPP14
BNIP3P28 CCDC144A CXCR2 RP11-386I23.1 HCLS1 GALR1 SIRPB1 JAML NR1I3 ZNF382 RP11-44D5.1 DGKB CIDECP1 C18orf32 RPS6P20 RP11-99A14.1 CCDC159 TMEM140 RASGRP4 SYTL3 IGSF6 THEMIS2 ETFBKMT SLC9A7P1 HRH2
YWHAQP5 BHMT2 GPR82 TRIM73 CTD-2206N4.4 GLRX CTD-2521M24.4 RUBCNL CYP1A2 RHBG RNF170 TLR5 EVI2B RP11-231P20.2 CMTM2 MCF2L2 FBXO27 RP11-169L17.3 LAX1 RENBP FYB1 GK PAG1 FPR1 KLRB1
ZNF429 RP11-120B7.1 LIN7A FN3K RP11-45P15.2 RP11-346I3.2 TMEM130 SPATA17 MNDA FASLG CYB5R4 PRAM1 ASB16 PLEKHA3 MARCHF1 DNAJC28 TNFRSF10C ITGA10 RGS18 ZNF215 BBIP1 FAM204A TMEM236 ETF1P2 SLC25A21
LITAF OFD1 ACER1 GPR65 CEP63 GPR171 A1BG PHACTR1 P2RY13 ANKRD12 AKR7L CYP3A43 NAGK RABGEF1 SH2D1A GCA ZNF793 HPS5 ZNF226 SELL SLC26A8 PILRA RPL21P5 RP11-691N7.6 DENND2A
ECD CXCR6 MPLKIP TMEM213 IFNGR1 CTD-3193K9.1 PRDM5 FAM193A CTC-281F24.3 SAT1 RPL21P112 SLC25A37 MPP1 LILRA5 CTB-159G17.3 CARD8 PROK2 CTD-2301A4.3 RP11-454F8.2 ZNF490 RNF149 RPL21P44 WIPF3 RP5-859M6.1 RP11-364M6.1
NMNAT1 SOD2 TYROBP AIF1 NCALD CA1 RP5-1198O20.5 CSF3R CXCL14 HCST ARHGDIB ZEB2 ACSL1 APBB1IP FADS6 DERL2 OPRD1 KCNJ2 NAIP RP11-382D8.5 F2RL3 CSMD3 DEFA1 CHST9 PTCD1
GMFG FERMT3 USP15 RPS6KA5 ZNF430 TMEM154 BNIP3P37 FOLR2 HACD4 ARHGAP26 HMGCL FTLP2 C9orf72 FCHO2 FBXO6 ANKDD1A HOPX ZNF708 SCAPER PKD1L2 TOGARAM2 LAMTOR3 ZNG1E LCMT2 SAG
